# NONO (non-POU domain containing octamer binding)

Organism: Homo sapiens
Source: TFLink, small-scale evidence

Targets (1):
- MIA (MIA SH3 domain containing): inferred by curator [TRRUST]; PMID 23672612, 24349210, 29087512
